Neuron Function
Homo sapiens, SMPDB, Enrichment Map gene sets

Identifier: SMP0000224

Genes (30):
ADRA1A ATP1A1 ATP1A2 ATP1A3 ATP1A4 ATP1B1 ATP1B2 ATP1B3 ATP1B4 CACNA1A CACNA2D2 CACNB1 CHRNA4 CHRNB2 DRD1 FXYD2 GRIN1 GRIN2A GRIN3A HTR1A KCND2 KCNIP2 OPRM1 PCSK2 POMC
SCN10A SCN1B SLC6A2 SLC6A3 SLC6A4
